Organism: Mus musculus
Source: MSigDB 2026.2.Mm, BioCarta pathways

Members (10):
- Ezh2 (enhancer of zeste 2 polycomb repressive complex 2 subunit)
- Rbbp4 (retinoblastoma binding protein 4, chromatin remodeling factor)
- Bmi1 (Bmi1 proto-oncogene, polycomb ring finger)
- Ezh1 (enhancer of zeste 1 polycomb repressive complex 2 subunit)
- Eed (embryonic ectoderm development)
- Yy1 (YY1 transcription factor)
- Rbbp7 (retinoblastoma binding protein 7, chromatin remodeling factor)
- Cbx4 (chromobox 4)
- Hdac2 (histone deacetylase 2)
- Ring1 (ring finger protein 1)

Gene set: BIOCARTA_PRC2_PATHWAY
The PRC2 Complex Sets Long-term Gene Silencing Through Modification of Histone Tails
